Nelfe (negative elongation factor complex member E, Rdbp)
Mus musculus, TransmiR v3, ChIP-seq

Level 1: binding at a predicted promoter (122):
mmu-mir-92a-1, mmu-mir-5124a, mmu-mir-6376, mmu-mir-6974, mmu-mir-20a, mmu-mir-762, mmu-mir-695, mmu-mir-5136, mmu-mir-9-2, mmu-mir-8111, mmu-mir-488, mmu-mir-1970c, mmu-mir-497a, mmu-mir-12187, mmu-mir-688, mmu-mir-126a, mmu-mir-1901, mmu-mir-5620, mmu-mir-9b-3, mmu-mir-3962, mmu-mir-219a-1, mmu-mir-330, mmu-mir-12193, mmu-mir-12194, mmu-mir-7240,
mmu-mir-6927, mmu-mir-139, mmu-mir-3086, mmu-mir-7687, mmu-mir-12203, mmu-mir-28a, mmu-mir-5112, mmu-mir-130c, mmu-mir-7060, mmu-mir-187, mmu-mir-135b, mmu-mir-12180, mmu-mir-5104b, mmu-mir-19a, mmu-mir-7216, mmu-mir-5135, mmu-mir-7091, mmu-mir-1945, mmu-mir-12186, mmu-mir-3083b, mmu-mir-3078, mmu-mir-497b, mmu-mir-5627, mmu-mir-12188, mmu-mir-8091,
mmu-mir-12206, mmu-mir-5615-1, mmu-mir-6236, mmu-mir-1946b, mmu-mir-10a, mmu-mir-718, mmu-mir-1191b, mmu-mir-5615-2, mmu-mir-17, mmu-mir-100, mmu-mir-713, mmu-mir-804, mmu-mir-615, mmu-mir-19b-1, mmu-mir-12185, mmu-mir-12201, mmu-mir-128-2, mmu-mir-12191, mmu-mir-1983, mmu-mir-1970b, mmu-mir-146b, mmu-mir-27b, mmu-mir-101c, mmu-mir-138-2, mmu-mir-484,
mmu-mir-3063, mmu-mir-8116, mmu-mir-5119, mmu-mir-1953, mmu-mir-12192, mmu-mir-26b, mmu-mir-8099-1, mmu-mir-7040, mmu-mir-1956, mmu-mir-24-1, mmu-mir-5126, mmu-mir-5103, mmu-mir-12197, mmu-mir-9718, mmu-mir-3105, mmu-mir-8120, mmu-mir-7085, mmu-mir-124-1, mmu-mir-26a-2, mmu-mir-7671, mmu-mir-7022, mmu-mir-208b, mmu-mir-195a, mmu-mir-8105, mmu-mir-129b,
mmu-mir-7229, mmu-mir-7011, mmu-mir-23b, mmu-mir-342, mmu-mir-142b, mmu-let-7a-2, mmu-mir-125b-2, mmu-mir-12200, mmu-mir-1271, mmu-mir-18a, mmu-mir-6347, mmu-mir-7235, mmu-mir-1900, mmu-mir-8109, mmu-mir-6903, mmu-mir-592, mmu-mir-8107, mmu-mir-3473c, mmu-mir-9b-1, mmu-mir-125b-1, mmu-mir-546, mmu-mir-12202

Level 2: binding at a promoter supported by high-throughput data (638):
mmu-let-7a-1 mmu-let-7b mmu-let-7c-2 mmu-let-7d mmu-let-7e mmu-let-7f-1 mmu-let-7f-2 mmu-let-7g mmu-let-7i mmu-mir-101a mmu-mir-101b mmu-mir-103-1 mmu-mir-103-2 mmu-mir-106a mmu-mir-106b mmu-mir-107 mmu-mir-1188 mmu-mir-1190 mmu-mir-1191a mmu-mir-1192 mmu-mir-1193 mmu-mir-1197 mmu-mir-1198 mmu-mir-1224 mmu-mir-1231
mmu-mir-124-3 mmu-mir-1247 mmu-mir-1249 mmu-mir-125a mmu-mir-127 mmu-mir-128-1 mmu-mir-129-1 mmu-mir-1291 mmu-mir-1306 mmu-mir-130a mmu-mir-130b mmu-mir-132 mmu-mir-134 mmu-mir-136 mmu-mir-140 mmu-mir-142a mmu-mir-146a mmu-mir-147 mmu-mir-148a mmu-mir-148b mmu-mir-149 mmu-mir-151 mmu-mir-153 mmu-mir-154 mmu-mir-155
mmu-mir-15a mmu-mir-15b mmu-mir-16-1 mmu-mir-16-2 mmu-mir-1668 mmu-mir-181a-1 mmu-mir-181b-1 mmu-mir-181c mmu-mir-181d mmu-mir-182 mmu-mir-183 mmu-mir-1839 mmu-mir-1843a mmu-mir-1843b mmu-mir-185 mmu-mir-186 mmu-mir-188 mmu-mir-1892 mmu-mir-1893 mmu-mir-1894 mmu-mir-1898 mmu-mir-18b mmu-mir-1902 mmu-mir-1906-1 mmu-mir-1907
mmu-mir-191 mmu-mir-1927 mmu-mir-1929 mmu-mir-1930 mmu-mir-1931 mmu-mir-1933 mmu-mir-1934 mmu-mir-1936 mmu-mir-1938 mmu-mir-193a mmu-mir-1942 mmu-mir-1943 mmu-mir-1947 mmu-mir-1948 mmu-mir-1949 mmu-mir-1950 mmu-mir-1951 mmu-mir-1954 mmu-mir-1955 mmu-mir-1957a mmu-mir-1958 mmu-mir-1960 mmu-mir-1962 mmu-mir-1964 mmu-mir-1966
mmu-mir-1967 mmu-mir-1968 mmu-mir-1981 mmu-mir-1982 mmu-mir-19b-2 mmu-mir-1b mmu-mir-207 mmu-mir-20b mmu-mir-210 mmu-mir-211 mmu-mir-212 mmu-mir-2137 mmu-mir-218-1 mmu-mir-218-2 mmu-mir-219b mmu-mir-219c mmu-mir-21a mmu-mir-22 mmu-mir-23a mmu-mir-24-2 mmu-mir-25 mmu-mir-26a-1 mmu-mir-27a mmu-mir-2861 mmu-mir-28c
mmu-mir-290a mmu-mir-291a mmu-mir-291b mmu-mir-292a mmu-mir-293 mmu-mir-294 mmu-mir-295 mmu-mir-299a mmu-mir-29a mmu-mir-29b-1 mmu-mir-29b-2 mmu-mir-29c mmu-mir-300 mmu-mir-301a mmu-mir-301b mmu-mir-3057 mmu-mir-3058 mmu-mir-3060 mmu-mir-3061 mmu-mir-3062 mmu-mir-3064 mmu-mir-3066 mmu-mir-3067 mmu-mir-3068 mmu-mir-3069
mmu-mir-3070-1 mmu-mir-3070-2 mmu-mir-3072 mmu-mir-3075 mmu-mir-3076 mmu-mir-3077 mmu-mir-3081 mmu-mir-3082 mmu-mir-3084-1 mmu-mir-3084-2 mmu-mir-3087 mmu-mir-3088 mmu-mir-3091 mmu-mir-3092 mmu-mir-3093 mmu-mir-3094 mmu-mir-3095 mmu-mir-3097 mmu-mir-3098 mmu-mir-3099 mmu-mir-30a mmu-mir-30c-1 mmu-mir-30c-2 mmu-mir-30d mmu-mir-30e
mmu-mir-31 mmu-mir-3101 mmu-mir-3102 mmu-mir-3103 mmu-mir-3104 mmu-mir-3106 mmu-mir-3112 mmu-mir-3113 mmu-mir-32 mmu-mir-320 mmu-mir-323 mmu-mir-324 mmu-mir-325 mmu-mir-326 mmu-mir-329 mmu-mir-33 mmu-mir-331 mmu-mir-335 mmu-mir-337 mmu-mir-338 mmu-mir-339 mmu-mir-340 mmu-mir-341 mmu-mir-343 mmu-mir-344-1
mmu-mir-344-2 mmu-mir-344b mmu-mir-344c mmu-mir-344d-1 mmu-mir-344d-2 mmu-mir-344d-3 mmu-mir-344e mmu-mir-344g mmu-mir-344h-1 mmu-mir-344h-2 mmu-mir-344i mmu-mir-345 mmu-mir-346 mmu-mir-3473a mmu-mir-3473d mmu-mir-3473e mmu-mir-3473f mmu-mir-3473g mmu-mir-3474 mmu-mir-350 mmu-mir-3535 mmu-mir-3569 mmu-mir-3572 mmu-mir-361 mmu-mir-3618
mmu-mir-362 mmu-mir-3620 mmu-mir-363 mmu-mir-369 mmu-mir-370 mmu-mir-376a mmu-mir-376b mmu-mir-376c mmu-mir-377 mmu-mir-378a mmu-mir-379 mmu-mir-380 mmu-mir-381 mmu-mir-382 mmu-mir-384 mmu-mir-3960 mmu-mir-3971 mmu-mir-409 mmu-mir-410 mmu-mir-411 mmu-mir-412 mmu-mir-423 mmu-mir-425 mmu-mir-431 mmu-mir-432
mmu-mir-433 mmu-mir-434 mmu-mir-453 mmu-mir-463 mmu-mir-465a mmu-mir-465b-1 mmu-mir-465b-2 mmu-mir-465c-1 mmu-mir-465c-2 mmu-mir-465d mmu-mir-466q mmu-mir-470 mmu-mir-471 mmu-mir-485 mmu-mir-486a mmu-mir-487b mmu-mir-491 mmu-mir-493 mmu-mir-494 mmu-mir-495 mmu-mir-496a mmu-mir-500 mmu-mir-501 mmu-mir-5046 mmu-mir-505
mmu-mir-5098 mmu-mir-5100 mmu-mir-5101 mmu-mir-5106 mmu-mir-5107 mmu-mir-5113 mmu-mir-5114 mmu-mir-5116 mmu-mir-5120 mmu-mir-5121 mmu-mir-5122 mmu-mir-5123 mmu-mir-5125 mmu-mir-5128 mmu-mir-5130 mmu-mir-5131 mmu-mir-5132 mmu-mir-5133 mmu-mir-5134 mmu-mir-532 mmu-mir-539 mmu-mir-540 mmu-mir-541 mmu-mir-543 mmu-mir-544
mmu-mir-5616 mmu-mir-5617 mmu-mir-5618 mmu-mir-5619 mmu-mir-5621 mmu-mir-5622 mmu-mir-5623 mmu-mir-5624 mmu-mir-5625 mmu-mir-5709 mmu-mir-5710 mmu-mir-574 mmu-mir-598 mmu-mir-6241 mmu-mir-6335 mmu-mir-6345 mmu-mir-6352 mmu-mir-6353 mmu-mir-6359 mmu-mir-6371 mmu-mir-6374 mmu-mir-6384 mmu-mir-6391 mmu-mir-6392 mmu-mir-6394
mmu-mir-6399 mmu-mir-6400 mmu-mir-6402 mmu-mir-6403 mmu-mir-6407 mmu-mir-6418 mmu-mir-6516 mmu-mir-652 mmu-mir-6537 mmu-mir-6538 mmu-mir-654 mmu-mir-6540 mmu-mir-6541 mmu-mir-664 mmu-mir-665 mmu-mir-666 mmu-mir-667 mmu-mir-668 mmu-mir-671 mmu-mir-672 mmu-mir-673 mmu-mir-6769b mmu-mir-677 mmu-mir-678 mmu-mir-679
mmu-mir-682 mmu-mir-686 mmu-mir-687 mmu-mir-6896 mmu-mir-6897 mmu-mir-6898 mmu-mir-6899 mmu-mir-6900 mmu-mir-6901 mmu-mir-6902 mmu-mir-6904 mmu-mir-6905 mmu-mir-6906 mmu-mir-6907 mmu-mir-6908 mmu-mir-6909 mmu-mir-691 mmu-mir-6910 mmu-mir-6911 mmu-mir-6912 mmu-mir-6913 mmu-mir-6914 mmu-mir-6915 mmu-mir-6916 mmu-mir-6918
mmu-mir-6919 mmu-mir-692-1 mmu-mir-692-2 mmu-mir-692-3 mmu-mir-6920 mmu-mir-6921 mmu-mir-6922 mmu-mir-6925 mmu-mir-6926 mmu-mir-6928 mmu-mir-6929 mmu-mir-693 mmu-mir-6930 mmu-mir-6931 mmu-mir-6932 mmu-mir-6933 mmu-mir-6934 mmu-mir-6935 mmu-mir-6936 mmu-mir-6937 mmu-mir-6938 mmu-mir-6939 mmu-mir-6940 mmu-mir-6941 mmu-mir-6942
mmu-mir-6943 mmu-mir-6944 mmu-mir-6945 mmu-mir-6946 mmu-mir-6947 mmu-mir-6948 mmu-mir-6950 mmu-mir-6951 mmu-mir-6952 mmu-mir-6953 mmu-mir-6954 mmu-mir-6955 mmu-mir-6956 mmu-mir-6958 mmu-mir-6959 mmu-mir-6960 mmu-mir-6961 mmu-mir-6962 mmu-mir-6963 mmu-mir-6964 mmu-mir-6965 mmu-mir-6966 mmu-mir-6967-1 mmu-mir-6967-2 mmu-mir-6968
mmu-mir-697 mmu-mir-6970 mmu-mir-6971 mmu-mir-6973b mmu-mir-6975 mmu-mir-6976 mmu-mir-6977 mmu-mir-6979 mmu-mir-698 mmu-mir-6982 mmu-mir-6983 mmu-mir-6984 mmu-mir-6986 mmu-mir-6987 mmu-mir-6988 mmu-mir-6990 mmu-mir-6991 mmu-mir-6992 mmu-mir-6993 mmu-mir-6994 mmu-mir-6995 mmu-mir-6996 mmu-mir-6997 mmu-mir-6998 mmu-mir-6999
mmu-mir-700 mmu-mir-7000 mmu-mir-7001 mmu-mir-7002 mmu-mir-7003 mmu-mir-7004 mmu-mir-7005 mmu-mir-7006 mmu-mir-7008 mmu-mir-7009 mmu-mir-701 mmu-mir-7010 mmu-mir-7012 mmu-mir-7013 mmu-mir-7015 mmu-mir-7016 mmu-mir-7017 mmu-mir-7018 mmu-mir-7019 mmu-mir-702 mmu-mir-7020 mmu-mir-7021 mmu-mir-7023 mmu-mir-7024 mmu-mir-7026
mmu-mir-7027 mmu-mir-7028 mmu-mir-7029 mmu-mir-7030 mmu-mir-7031 mmu-mir-7032 mmu-mir-7033 mmu-mir-7034 mmu-mir-7036a mmu-mir-7036b mmu-mir-7037 mmu-mir-7038 mmu-mir-7039 mmu-mir-704 mmu-mir-7041 mmu-mir-7042 mmu-mir-7043 mmu-mir-7044 mmu-mir-7045 mmu-mir-7046 mmu-mir-7047 mmu-mir-7048 mmu-mir-7049 mmu-mir-705 mmu-mir-7051
mmu-mir-7052 mmu-mir-7053 mmu-mir-7054 mmu-mir-7056 mmu-mir-7057 mmu-mir-706 mmu-mir-7061 mmu-mir-7062 mmu-mir-7063 mmu-mir-7064 mmu-mir-7065 mmu-mir-7066 mmu-mir-7067 mmu-mir-7068 mmu-mir-7069 mmu-mir-707 mmu-mir-7070 mmu-mir-7071 mmu-mir-7073 mmu-mir-7074 mmu-mir-7075 mmu-mir-7077 mmu-mir-7078 mmu-mir-7079 mmu-mir-708
mmu-mir-7081 mmu-mir-7082 mmu-mir-7083 mmu-mir-7084 mmu-mir-7086 mmu-mir-7087 mmu-mir-7088 mmu-mir-7089 mmu-mir-709 mmu-mir-7090 mmu-mir-7092 mmu-mir-7093 mmu-mir-7115 mmu-mir-7116 mmu-mir-7117 mmu-mir-7118 mmu-mir-7119 mmu-mir-717 mmu-mir-719 mmu-mir-721 mmu-mir-7212 mmu-mir-7213 mmu-mir-7219 mmu-mir-7220 mmu-mir-7224
mmu-mir-7225 mmu-mir-7226 mmu-mir-7227 mmu-mir-7231 mmu-mir-7236 mmu-mir-7237 mmu-mir-7238 mmu-mir-7243 mmu-mir-741 mmu-mir-742 mmu-mir-743a mmu-mir-743b mmu-mir-744 mmu-mir-7578 mmu-mir-758 mmu-mir-760 mmu-mir-761 mmu-mir-7646 mmu-mir-7647 mmu-mir-7648 mmu-mir-7650 mmu-mir-7651 mmu-mir-7652 mmu-mir-7653 mmu-mir-7654
mmu-mir-7655 mmu-mir-7657 mmu-mir-7658 mmu-mir-7659 mmu-mir-7661 mmu-mir-7662 mmu-mir-7663 mmu-mir-7664 mmu-mir-7665 mmu-mir-7666 mmu-mir-7667 mmu-mir-7668 mmu-mir-7669 mmu-mir-7670 mmu-mir-7672 mmu-mir-7673 mmu-mir-7674 mmu-mir-7675 mmu-mir-7676-2 mmu-mir-7677 mmu-mir-7682 mmu-mir-770 mmu-mir-7a-1 mmu-mir-7a-2 mmu-mir-7b
mmu-mir-8092 mmu-mir-8093 mmu-mir-8094 mmu-mir-8097 mmu-mir-8098 mmu-mir-8100 mmu-mir-8101 mmu-mir-8102 mmu-mir-8103 mmu-mir-8104 mmu-mir-8106 mmu-mir-8108 mmu-mir-8112 mmu-mir-8114 mmu-mir-8118 mmu-mir-871 mmu-mir-872 mmu-mir-873a mmu-mir-874 mmu-mir-876 mmu-mir-877 mmu-mir-878 mmu-mir-879 mmu-mir-880 mmu-mir-881
mmu-mir-882 mmu-mir-883a mmu-mir-883b mmu-mir-9-1 mmu-mir-9-3 mmu-mir-92a-2 mmu-mir-92b mmu-mir-93 mmu-mir-96 mmu-mir-9768 mmu-mir-9769 mmu-mir-98 mmu-mir-99b
